# peripheral artery disease

Organism: Homo sapiens
Source: DISEASES (Jensen lab), experiments channel; confidence from 1 to 5

An artery disease that is characterized by build up of plaque in the arteries that carry blood to your head, organs, and limbs.

Genes annotated directly: confidence 2, TIGA (25):
CHRNB4, F5, CDKN2B, CHRNA5, LPA, COL4A2, CCDC181, PSRC1, MYBPHL, PLG, EDNRA, ELAPOR1, DMRTA1, SELP, COL4A1, HDAC9, SORT1, HYKK, CELSR2, PSMA4, CHRNA3, CDKN2A, TWIST1, SARS1, SLC19A2

Genes annotated directly: confidence 1, TIGA (84):
- MTSS1 (MTSS I-BAR domain containing 1)
- CREB3L1 (cAMP responsive element binding protein 3 like 1)
- CYP2A7 (cytochrome P450 family 2 subfamily A member 7)
- SLC8A3 (solute carrier family 8 member A3)
- SH2B3 (SH2B adaptor protein 3)
- TYW2 (tRNA wybutosine-synthesizing protein 2)
- AMBRA1 (autophagy and beclin 1 regulator 1)
- SMIM14 (small integral membrane protein 14)
- CHRM4 (cholinergic receptor muscarinic 4)
- CCSER1 (coiled-coil serine rich protein 1)
- SURF1 (SURF1 cytochrome c oxidase assembly factor)
- LRRTM4 (leucine rich repeat transmembrane neuronal 4)
- HLA-DRB5 (major histocompatibility complex, class II, DR beta 5)
- SMOC1 (SPARC related modular calcium binding 1)
- SPC24 (SPC24 component of NDC80 kinetochore complex)
- STEAP1B (STEAP family member 1B)
- MED22 (mediator complex subunit 22)
- LDLR (low density lipoprotein receptor)
- IREB2 (iron responsive element binding protein 2)
- C6orf15 (chromosome 6 open reading frame 15)
- SURF6 (surfeit 6)
- PSORS1C2 (psoriasis susceptibility 1 candidate 2)
- MMP1 (matrix metallopeptidase 1)
- NSMCE1 (NSE1 component of SMC5/6 complex)
- PABPC4 (poly(A) binding protein cytoplasmic 4)
- KCNF1 (potassium voltage-gated channel modifier subfamily F member 1)
- RBMS1 (RNA binding motif single stranded interacting protein 1)
- TOMM7 (translocase of outer mitochondrial membrane 7)
- TCF7L2 (transcription factor 7 like 2)
- COA7 (cytochrome c oxidase assembly factor 7)
- DGKZ (diacylglycerol kinase zeta)
- LIAS (lipoic acid synthetase)
- SURF4 (surfeit 4)
- UGDH (UDP-glucose 6-dehydrogenase)
- CUX2 (cut like homeobox 2)
- MDK (midkine)
- RPL6 (ribosomal protein L6)
- KANK2 (KN motif and ankyrin repeat domains 2)
- IL4R (interleukin 4 receptor)
- MMP12 (matrix metallopeptidase 12)
- PDIA6 (protein disulfide isomerase family A member 6)
- CAMK2N1 (calcium/calmodulin dependent protein kinase II inhibitor 1)
- SURF2 (surfeit 2)
- SYT1 (synaptotagmin 1)
- CCHCR1 (coiled-coil alpha-helical rod protein 1)
- PSORS1C1 (psoriasis susceptibility 1 candidate 1)
- SMARCA4 (SWI/SNF related BAF chromatin remodeling complex subunit ATPase 4)
- PTPN11 (protein tyrosine phosphatase non-receptor type 11)
- MUC22 (mucin 22)
- CYP2A6 (cytochrome P450 family 2 subfamily A member 6)
- HECTD4 (HECT domain E3 ubiquitin protein ligase 4)
- RPL7A (ribosomal protein L7a)
- ATP6V1C2 (ATPase H+ transporting V1 subunit C2)
- CYP2B6 (cytochrome P450 family 2 subfamily B member 6)
- TCF19 (transcription factor 19)
- KPNA2 (karyopherin subunit alpha 2)
- PHETA1 (PH domain containing endocytic trafficking adaptor 1)
- POU5F1 (POU class 5 homeobox 1)
- MACF1 (microtubule actin crosslinking factor 1)
- RNF139 (ring finger protein 139)
- NDUFB9 (NADH:ubiquinone oxidoreductase subunit B9)
- MMP10 (matrix metallopeptidase 10)
- LPL (lipoprotein lipase)
- HLA-DQA1 (major histocompatibility complex, class II, DQ alpha 1)
- TATDN1 (TatD DNase domain containing 1)
- RPH3A (rabphilin 3A)
- PDZD8 (PDZ domain containing 8)
- ATXN2 (ataxin 2)
- VWA5B1 (von Willebrand factor A domain containing 5B1)
- ZYG11B (zyg-11 family member B, cell cycle regulator)
- RPL9 (ribosomal protein L9)
- SERP2 (stress associated endoplasmic reticulum protein family member 2)
- KLB (klotho beta)
- PAWR (pro-apoptotic WT1 regulator)
- ZYG11A (zyg-11 family member A, cell cycle regulator)
- HEYL (hes related family bHLH transcription factor with YRPW motif like)
- KDM8 (lysine demethylase 8 (putative))
- MMP3 (matrix metallopeptidase 3)
- HLA-DRB1 (major histocompatibility complex, class II, DR beta 1)
- IL6 (interleukin 6)
- OBP2B (odorant binding protein 2B)
- C17orf58 (chromosome 17 open reading frame 58)
- INTS10 (integrator complex subunit 10)
- BMP8A (bone morphogenetic protein 8a)

Identifier: DOID:0050830
Synonyms: peripheral arterial disease; peripheral arterial diseases; peripheral artery diseases
Parent terms: is a artery disease; is a atherosclerosis; is a peripheral vascular disease
